Organism: Homo sapiens
Source: DisGeNET, all sources
Class: Disease or Syndrome

Score 0.3 or more (29):
SQSTM1 C9orf72 CFAP410 CD40LG DPP6 FUS GFAP GSR GSTP1 MOBP NEK1 PLA2G4A PON1 PTGS2 ATXN2 SLC1A2 SLC6A1 SOD1 SOD2 TP53 OPTN SIGMAR1 UNC13A SCFD1 TARDBP
CHMP2B TNFRSF21 DBR1 CAMK1G

Score below 0.1, mostly text-mined (1):
- CHCHD10 (coiled-coil-helix-coiled-coil-helix domain containing 10)

Disease: Amyotrophic Lateral Sclerosis With Dementia
UMLS: C0393554
